SMAC, XIAP-regulated apoptotic response
Homo sapiens, Harmonizome dataset Reactome Pathways 2024

Link: https://reactome.org/PathwayBrowser/#/R-HSA-111469
Set type: pathway
Association: protein-pathway associations from curated pathways
Measurement: association by literature curation

Genes (8):
- APAF1 (apoptotic peptidase activating factor 1)
- CASP3 (caspase 3)
- CASP7 (caspase 7)
- CASP9 (caspase 9)
- CYCS (cytochrome c, somatic)
- DIABLO (diablo IAP-binding mitochondrial protein)
- SEPTIN4 (septin 4)
- XIAP (X-linked inhibitor of apoptosis)
